# angiotensin (1-7) signaling pathway

Organism: Rattus norvegicus
Source: Rat Genome Database Pathway Ontology annotations
Evidence codes: IMP mutant phenotype; ISO sequence orthology

Angiotensin (1-7) is derived from angiotensin II through the action of angiotensin converting enzyme 2 (ACE2) or from angiotensin I through the action of neutral endopeptidase (NEP). Angiotensin (1-7) signaling appears to have a vasodilatory effect but the exact action of this peptide in humans remains to be established.

Genes annotated directly (5):
- Ace2 (angiotensin converting enzyme 2): ISO PMID:15638741
- Mme (membrane metallo-endopeptidase): IMP PMID:10642323; ISO PMID:15638741; ISO PMID:16520407
- Agt (angiotensinogen): IMP PMID:15951342
- Mas1 (MAS1 proto-oncogene, G protein-coupled receptor): IMP PMID:15951342; ISO PMID:16520407
- Ace (angiotensin I converting enzyme): IMP PMID:10642323; ISO PMID:15283675

Identifier: PW:0000529
Parent terms: is a angiotensin signaling pathway
